Organism: Arabidopsis thaliana
Source: Gene Ontology annotations
Aspect: biological process
Evidence codes: IBA biological aspect of ancestor; IEA electronic annotation; IGI genetic interaction; IMP mutant phenotype

Genes annotated directly (13):
- AT1G64300 (Protein kinase family protein): acts upstream of or within, IMP PMID:33053377
- AT1G72860 (Disease resistance protein (TIR-NBS-LRR class) family): involved in, IMP PMID:33924478
- PBS3 (Auxin-responsive GH3 family protein): involved in, IMP PMID:17918621
- RIN2 (RPM1 interacting protein 2): acts upstream of or within, IGI with RIN3 PMID:16212605 | involved in, IBA; IEA
- AT1G72840 (Disease resistance protein (TIR-NBS-LRR class)): involved in, IMP PMID:33924478
- CRT1 (compromized recognition of TCV 1): involved in, IMP PMID:18191794
- AT1G72940 (Toll-Interleukin-Resistance (TIR) domain-containing protein): involved in, IMP PMID:33924478
- XLG2 (extra-large GTP-binding protein 2): involved in, IGI with CERK1 PMID:35522044
- RIN3 (RPM1 interacting protein 3): acts upstream of or within, IGI with RIN2 PMID:16212605 | involved in, IBA; IEA
- AT1G72890 (Disease resistance protein (TIR-NBS class)): involved in, IMP PMID:33924478
- CPSF30 (cleavage and polyadenylation specificity factor 30): involved in, IMP PMID:24706550
- AT1G47370 (Toll-Interleukin-Resistance (TIR) domain family protein): acts upstream of or within, IMP PMID:28137883
- LOL1 (lsd one like 1): involved in, IMP PMID:12732715

GO term: positive regulation of plant-type hypersensitive response
Any process that activates or increases the frequency, rate or extent of the hypersensitive response in a plant.
Identifier: GO:0034052
Synonyms: positive regulation of HR; positive regulation of plant hypersensitive response; up regulation of plant-type hypersensitive response; up-regulation of plant-type hypersensitive response; upregulation of plant-type hypersensitive response
Parent terms: is a regulation of plant-type hypersensitive response; is a positive regulation of programmed cell death; is a positive regulation of innate immune response
Regulates: positively regulates plant-type hypersensitive response
